Set: ap3b1
Species: Homo sapiens
Database: Harmonizome dataset GeneRIF Biological Term Annotations
Description: adaptor-related protein complex 3, beta 1 subunit. This gene encodes a protein that may play a role in organelle biogenesis associated with melanosomes, platelet dense granules, and lysosomes. The encoded protein is part of the heterotetrameric AP-3 protein complex which interacts with the scaffolding protein clathrin. Mutations in this gene are associated with Hermansky-Pudlak syndrome type 2. Two transcript variants encoding different isoforms have been found for this gene. [provided by RefSeq, Nov 2012] (NCBI Entrez Gene Database, 8546)
Set type: biological term
Association: gene-biological term associations from literature-supported statements describing functions of genes
Measurement: association by literature curation

Genes (3):
- AP3B1 (adaptor related protein complex 3 subunit beta 1)
- ATP6AP1 (ATPase H+ transporting accessory protein 1)
- BLOC1S1 (biogenesis of lysosomal organelles complex 1 subunit 1)
